regulation of cellular metabolic process (part 1 of 2)
Homo sapiens, Harmonizome dataset GO Biological Process Annotations 2015

Any process that modulates the frequency, rate or extent of the chemical reactions and pathways by which individual cells transform chemical substances. (Gene Ontology, GO_0031323)

Link: http://amigo.geneontology.org/amigo/term/GO:0031323
Set type: biological process

Genes (5368):
A2M, AADAC, AAMDC, AARS1, AATF, ABCA1, ABCA2, ABCA7, ABCD2, ABCG1, ABHD14B, ABHD5, ABI1, ABL1, ABL2, ABLIM1, ABLIM2, ABLIM3, ABRA, ABRAXAS1, ABT1, ACACA, ACACB, ACAD8, ACADL,
ACADVL, ACD, ACE, ACE2, ACER2, ACHE, ACIN1, ACKR3, ACLY, ACO1, ACOD1, ACP5, ACR, ACSL1, ACSL3, ACSL6, ACTL6A, ACTL6B, ACTN1, ACTN2, ACTN4, ACTR5, ACTR8, ACTRT1, ACVR1,
ACVR1B, ACVR1C, ACVR2A, ACVR2B, ACVRL1, ADAM17, ADAM8, ADAM9, ADAMTS7, ADAR, ADARB1, ADCY1, ADCY2, ADCY3, ADCY4, ADCY5, ADCY6, ADCY7, ADCY8, ADCY9, ADCYAP1, ADCYAP1R1, ADD1, ADIPOQ, ADIRF,
ADM, ADNP, ADNP2, ADORA1, ADORA2A, ADORA2B, ADORA3, ADRA1A, ADRA1B, ADRA2A, ADRA2B, ADRA2C, ADRB1, ADRB2, ADRB3, ADRM1, AEBP1, AEBP2, AFAP1L2, AFF1, AFF2, AFF3, AFF4, AGER, AGO1,
AGO2, AGO3, AGO4, AGPAT1, AGRN, AGT, AGTR1, AGTR2, AGXT2, AHCTF1, AHCYL1, AHI1, AHNAK, AHR, AHRR, AHSG, AICDA, AIDA, AIF1, AIFM1, AIM2, AIMP2, AIP, AIPL1, AIRE,
AJUBA, AKAP12, AKAP13, AKAP17A, AKAP5, AKAP6, AKAP9, AKIRIN2, AKNA, AKR1C3, AKR1E2, AKT1, AKT1S1, AKT2, AKTIP, ALK, ALKBH4, ALOX12, ALOX12B, ALOX15, ALPK1, ALS2, ALX1, ALX3, ALX4,
ALYREF, AMBP, AMBRA1, AMH, ANAPC1, ANAPC10, ANAPC11, ANAPC2, ANAPC4, ANAPC5, ANAPC7, ANG, ANGPT1, ANGPT4, ANGPTL8, ANHX, ANKAR, ANKLE2, ANKRA2, ANKRD1, ANKRD13C, ANKRD17, ANKRD2, ANKRD26, ANKRD30A,
ANKRD33, ANKRD42, ANKRD49, ANKRD54, ANKRD6, ANOS1, ANP32A, ANP32B, ANXA1, ANXA2, ANXA3, ANXA4, ANXA5, AP1AR, APAF1, APBB1, APBB2, APBB3, APC, APCS, APEX1, APIP, APLF, APLP1, APLP2,
APOA1, APOA2, APOA5, APOBEC1, APOBEC3F, APOBEC3G, APOBEC3H, APOC1, APOC2, APOC3, APOD, APOE, APOM, APP, AQP1, AR, ARAF, ARAP1, AREG, ARF1, ARF4, ARFGAP1, ARFGEF1, ARFGEF3, ARGFX,
ARGLU1, ARHGAP22, ARHGAP35, ARHGAP8, ARHGEF11, ARHGEF2, ARID1A, ARID1B, ARID2, ARID3A, ARID3B, ARID3C, ARID4A, ARID4B, ARID5A, ARID5B, ARL2BP, ARL6IP5, ARMCX3, ARNT, ARNT2, ARPP19, ARR3, ARRB1, ARRB2,
ARRDC3, ARRDC4, ARX, ASB1, ASB2, ASCC1, ASCC2, ASCC3, ASCL1, ASCL2, ASCL3, ASCL4, ASF1A, ASF1B, ASH1L, ASH2L, ASNS, ASPH, ASS1, ASXL1, ASXL2, ASXL3, ATAD1, ATAD2, ATAD2B,
ATCAY, ATF1, ATF2, ATF3, ATF4, ATF5, ATF6, ATF6B, ATF7, ATF7IP, ATF7IP2, ATG10, ATG13, ATG14, ATG4B, ATG5, ATG7, ATM, ATMIN, ATN1, ATOH1, ATOH7, ATOH8, ATP1A1, ATP1B1,
ATP1B4, ATP2B4, ATP5IF1, ATP6AP1, ATP6AP2, ATP6V0D1, ATP7A, ATP8B1, ATR, ATRAID, ATRX, ATXN1, ATXN1L, ATXN2, ATXN3, ATXN3L, ATXN7, ATXN7L3, AURKA, AURKAIP1, AURKB, AVP, AVPI1, AVPR1A, AVPR2,
AXIN1, AXIN2, AZIN1, AZU1, BABAM1, BABAM2, BACE2, BACH1, BACH2, BAD, BAG4, BAG5, BAG6, BAHD1, BAK1, BAMBI, BANK1, BANP, BARD1, BARHL1, BARHL2, BARX1, BARX2, BASP1, BATF,
BATF2, BATF3, BAX, BAZ1A, BAZ1B, BAZ2A, BAZ2B, BBS7, BBX, BCAP31, BCAR3, BCAS3, BCCIP, BCDIN3D, BCL10, BCL11A, BCL11B, BCL2, BCL2L10, BCL2L11, BCL2L12, BCL2L13, BCL3, BCL6, BCL6B,
BCL7A, BCL9, BCL9L, BCLAF1, BCO2, BCOR, BCORL1, BDKRB1, BDKRB2, BDNF, BDP1, BECN1, BEND6, BEX1, BEX3, BHLHA15, BHLHA9, BHLHE22, BHLHE23, BHLHE40, BHLHE41, BHMT, BID, BIRC2, BIRC3,
BIRC5, BIRC6, BIRC7, BIRC8, BLM, BLOC1S1, BLOC1S2, BLZF1, BMAL1, BMAL2, BMP10, BMP15, BMP2, BMP3, BMP4, BMP5, BMP6, BMP7, BMP8A, BMP8B, BMPER, BMPR1A, BMPR1B, BMPR2, BNC1,
BNC2, BNIP3, BOC, BOK, BOLL, BPTF, BRAF, BRCA1, BRCA2, BRCC3, BRD2, BRD3, BRD4, BRD7, BRD8, BRD9, BRDT, BRF1, BRF2, BRIP1, BRMS1, BRMS1L, BRPF1, BRWD1, BRWD3,
BST2, BSX, BTAF1, BTBD10, BTF3, BTG1, BTG2, BTK, BTN2A2, BTRC, BUB1, BUB1B, BUB3, BUD23, BUD31, BZW1, C14orf39, C1D, C1QBP, C1QL4, C1QTNF1, C1QTNF12, C1QTNF2, C1QTNF3, C3,
C5, C5AR1, C5AR2, CA7, CA9, CAB39, CACNA1A, CACTIN, CACUL1, CACYBP, CALCA, CALCB, CALCOCO1, CALCR, CALCRL, CALR, CAMK1, CAMK1D, CAMK2A, CAMK2D, CAMK2N1, CAMK2N2, CAMK4, CAMKK2, CAMP,
CAMSAP3, CAMTA1, CAMTA2, CAND1, CAND2, CAP1, CAP2, CAPN15, CAPN3, CAPRIN1, CAPRIN2, CAPS, CARD10, CARD11, CARD14, CARD16, CARD17P, CARD18, CARD8, CARD9, CARF, CARHSP1, CARM1, CARTPT, CASC3,
CASK, CASP1, CASP10, CASP14, CASP2, CASP3, CASP7, CASP8, CASP8AP2, CASP9, CAST, CASZ1, CAT, CAV1, CAV2, CAV3, CAVIN1, CAVIN3, CAVIN4, CBFA2T2, CBFA2T3, CBFB, CBL, CBLC, CBX1,
CBX2, CBX3, CBX4, CBX5, CBX6, CBX7, CBX8, CBY1, CC2D1A, CC2D1B, CCAR1, CCAR2, CCDC22, CCDC59, CCDC62, CCDC8, CCDC85B, CCDC88A, CCDC88C, CCK, CCKBR, CCL19, CCL2, CCL20, CCL21,
CCL3, CCL5, CCN1, CCN2, CCNA1, CCNA2, CCNB1, CCNB2, CCNB3, CCNC, CCND1, CCND2, CCND3, CCNE1, CCNE2, CCNG1, CCNH, CCNK, CCNL1, CCNL2, CCNQ, CCNT1, CCNT2, CCNY, CCNYL1,
CCR1, CCR2, CCR7, CD109, CD163L1, CD24, CD27, CD276, CD28, CD2BP2, CD300A, CD34, CD36, CD38, CD3D, CD3E, CD4, CD40, CD44, CD63, CD74, CD80, CD81, CD86, CD93,
CDA, CDAN1, CDC14B, CDC16, CDC20, CDC23, CDC25A, CDC25B, CDC25C, CDC26, CDC27, CDC37, CDC42, CDC45, CDC5L, CDC6, CDC7, CDC73, CDCA2, CDCA7, CDCA7L, CDH1, CDH13, CDH2, CDH3,
CDK1, CDK10, CDK11A, CDK11B, CDK12, CDK13, CDK2, CDK2AP1, CDK4, CDK5, CDK5R1, CDK5R2, CDK5RAP1, CDK5RAP2, CDK5RAP3, CDK7, CDK8, CDK9, CDKN1A, CDKN1B, CDKN1C, CDKN2A, CDKN2B, CDKN2C, CDKN2D,
CDKN3, CDON, CDT1, CDX1, CDX2, CDX4, CDYL, CEBPA, CEBPB, CEBPD, CEBPE, CEBPG, CEBPZ, CELA1, CELF1, CELF3, CELF4, CELF6, CELSR2, CEMIP, CENPB, CENPE, CENPF, CENPK, CENPU,
CEP290, CEP43, CER1, CERS1, CFLAR, CGA, CGGBP1, CHAF1B, CHCHD3, CHD1, CHD2, CHD3, CHD4, CHD5, CHD6, CHD7, CHD8, CHD9, CHEK1, CHEK2, CHI3L1, CHMP1A, CHMP4A, CHMP4B, CHMP5,
CHORDC1, CHP1, CHP2, CHRD, CHRDL1, CHRM1, CHRM2, CHRM3, CHRM4, CHRM5, CHRNA3, CHRNB2, CHST3, CHTOP, CHUK, CHURC1, CHURC1-FNTB, CIAO1, CIAO3, CIART, CIB1, CIC, CIDEA, CIDEB, CIDEC,
CIITA, CIMAP3, CIPC, CIRBP, CIRSR, CISD1, CISD2, CISH, CITED1, CITED2, CITED4, CKAP2, CKS1B, CKS2, CLCF1, CLIP3, CLK1, CLK2, CLK3, CLK4, CLN3, CLN6, CLN8, CLOCK, CLPX,
CLSPN, CLU, CLVS1, CMKLR1, CMYA5, CNBP, CNEP1R1, CNKSR3, CNOT1, CNOT10, CNOT11, CNOT2, CNOT3, CNOT6, CNOT6L, CNOT7, CNOT8, CNOT9, CNPPD1, CNPY2, CNR1, CNST, CNTF, COA3, COA8,
COL1A1, COL28A1, COL4A3, COL6A3, COL7A1, COMMD1, COMMD10, COMMD2, COMMD3, COMMD4, COMMD5, COMMD6, COMMD7, COMMD8, COMMD9, COMT, COP1, COPRS, COPS2, COPS5, COPS8, COX11, COX8A, CPAMD8, CPEB1,
CPEB2, CPEB3, CPSF4, CPT1A, CR1, CRABP2, CRADD, CRB2, CREB1, CREB3, CREB3L1, CREB3L2, CREB3L3, CREB3L4, CREB5, CREBBP, CREBL2, CREBRF, CREBZF, CREG1, CREM, CRH, CRHR1, CRIM1, CRIPAK,
CRIPTO, CRK, CRKL, CRLF1, CRLF3, CRNKL1, CRP, CRTAP, CRTC1, CRTC2, CRTC3, CRX, CRY1, CRY2, CRYAB, CRYM, CSDC2, CSDE1, CSF1, CSF1R, CSF2, CSF3, CSK, CSNK1D, CSNK2A1,
CSNK2A2, CSNK2B, CSPG4, CSPG5, CSRNP1, CSRNP2, CSRNP3, CSRP3, CST1, CST11, CST2, CST3, CST4, CST5, CST6, CST7, CST8, CST9, CST9L, CSTA, CSTB, CSTL1, CTBP1, CTBP2, CTC1,
CTCF, CTCFL, CTDNEP1, CTDP1, CTDSP1, CTDSP2, CTDSPL, CTF1, CTH, CTIF, CTNNB1, CTNNBIP1, CTNND1, CTNND2, CTR9, CTSC, CTSH, CUL1, CUL2, CUL3, CUL4A, CUL7, CUX1, CUX2, CWC22,
CXCL10, CXCL11, CXCL8, CXCL9, CXCR4, CXXC1, CYCS, CYFIP2, CYLD, CYP17A1, CYP1B1, CYP27B1, CYP2D6, CYP7A1, CYSLTR2, CYTL1, DAB1, DAB2, DAB2IP, DACH1, DACH2, DACT1, DAG1, DAP, DAPK1,
DAPK2, DAPK3, DAXX, DAZ1, DAZAP1, DAZL, DBF4B, DBNDD2, DBNL, DBP, DBX1, DBX2, DCAF1, DCAF6, DCANP1, DCC, DCN, DCTN1, DDAH1, DDAH2, DDI2, DDIT3, DDIT4, DDN, DDR2,
DDRGK1, DDX1, DDX11, DDX17, DDX20, DDX25, DDX39B, DDX3X, DDX41, DDX5, DDX54, DEAF1, DEDD, DEDD2, DEK, DENND4A, DEPDC1, DEPTOR, DFFA, DGKQ, DHCR24, DHFR, DHX33, DHX34, DHX36,
DIABLO, DICER1, DIO2, DIRAS1, DIRAS2, DIRAS3, DISC1, DIXDC1, DKK1, DKK3, DKKL1, DLAT, DLC1, DLD, DLG1, DLG2, DLG3, DLG4, DLGAP5, DLL1, DLL4, DLX1, DLX2, DLX3, DLX4,
DLX5, DLX6, DMAP1, DMBX1, DMD, DMRT1, DMRT2, DMRT3, DMRTA1, DMRTA2, DMRTB1, DMRTC2, DMTF1, DMTN, DNA2, DNAAF2, DNAAF4, DNAJA1, DNAJA3, DNAJB11, DNAJB5, DNAJB6, DNAJB9, DNAJC1, DNAJC10,
DNAJC15, DNAJC17, DNAJC2, DNAJC27, DNAJC3, DNM1L, DNM2, DNMT1, DNMT3A, DNMT3B, DNMT3L, DNTTIP1, DNTTIP2, DOCK7, DOK7, DOT1L, DPEP1, DPF1, DPF2, DPF3, DPPA2, DPPA3, DPPA4, DPRX, DPY30,
DR1, DRAM1, DRAM2, DRAP1, DRD1, DRD2, DRD3, DRD4, DRD5, DRGX, DROSHA, DSCAM, DSCC1, DSG4, DSTYK, DTD1, DTD2, DTHD1, DTX1, DUOXA1, DUOXA2, DUS2, DUSP1, DUSP10, DUSP12,
DUSP14, DUSP15, DUSP16, DUSP18, DUSP19, DUSP2, DUSP21, DUSP22, DUSP26, DUSP3, DUSP4, DUSP5, DUSP6, DUSP7, DUSP8, DUSP9, DUX1, DUX4L4, DUXA, DVL1, DVL2, DVL3, DYNAP, DYNLL1, DYRK1A,
DYRK1B, DYRK2, DZANK1, E2F1, E2F2, E2F3, E2F4, E2F5, E2F6, E2F7, E2F8, E4F1, EAF1, EAF2, EAPP, EBF1, EBF2, EBF3, EBF4, EBI3, ECD, ECE1, ECM1, ECSIT, ECT2,
EDA, EDA2R, EDEM1, EDF1, EDN1, EDN3, EDNRA, EDNRB, EDRF1, EED, EEF1A1, EEF1A2, EEF1D, EEF2, EEFSEC, EFCAB6, EFEMP1, EFNA1, EFNA5, EGF, EGFR, EGLN1, EGLN2, EGLN3, EGR1,
EGR2, EGR3, EGR4, EHD4, EHF, EHMT1, EHMT2, EID1, EID2, EID2B, EID3, EIF1, EIF1B, EIF2A, EIF2AK1, EIF2AK2, EIF2AK3, EIF2AK4, EIF2B1, EIF2B2, EIF2B3, EIF2B4, EIF2B5, EIF2S1, EIF3A,
EIF3B, EIF3C, EIF3CL, EIF3D, EIF3E, EIF3F, EIF3G, EIF3H, EIF3I, EIF3J, EIF3K, EIF3L, EIF3M, EIF4A2, EIF4A3, EIF4B, EIF4E, EIF4E1B, EIF4E2, EIF4E3, EIF4EBP1, EIF4EBP2, EIF4EBP3, EIF4G1, EIF4G2,
EIF4G3, EIF4H, EIF5, EIF5A, EIF5A2, EIF5AL1, EIF5B, ELANE, ELAPOR1, ELAVL1, ELAVL2, ELF1, ELF2, ELF3, ELF4, ELF5, ELFN1, ELFN2, ELK1, ELK3, ELK4, ELL, ELL2, ELL3, ELOA,
ELOA2, ELOA3BP, ELOA3DP, ELOB, ELOC, ELOF1, ELP1, ELP2, ELP3, ELP4, ELP5, ELP6, EMP2, EMSY, EMX1, EMX2, EN1, EN2, ENC1, ENG, ENO1, ENPP1, ENPP7, ENTPD5, ENY2,
EOMES, EP300, EPAS1, EPC1, EPC2, EPCAM, EPGN, EPHA1, EPHA2, EPHA4, EPHA5, EPHA7, EPHA8, EPHB1, EPM2AIP1, EPO, EPRS1, ERBB2, ERBB3, ERBB4, ERC1, ERCC1, ERCC2, ERCC3, ERCC4,
ERCC6, EREG, ERF, ERFE, ERG, ERN1, ERN2, ERP29, ERRFI1, ESCO1, ESCO2, ESF1, ESPL1, ESR1, ESR2, ESRP1, ESRP2, ESRRA, ESRRB, ESRRG, ESX1, ETF1, ETS1, ETS2, ETV1,
ETV2, ETV3, ETV3L, ETV4, ETV5, ETV6, ETV7, EVA1B, EVX1, EVX2, EWSR1, EXOSC3, EXTL3, EYA1, EYA2, EYA3, EYA4, EZH1, EZH2, F2, F2R, F2RL1, F3, FABP1, FABP3,
FABP4, FADD, FADS1, FAF1, FAM120B, FAM131B, FAM13B, FAM162A, FAM170A, FAM20C, FANCC, FANCF, FANCI, FARP1, FAS, FASLG, FASN, FASTK, FBH1, FBLN1, FBLN5, FBP1, FBXL2, FBXL5, FBXO2,
FBXO22, FBXO5, FBXO7, FBXW11, FBXW7, FCER1A, FCGR3B, FCN3, FECH, FEM1A, FEM1B, FER, FERD3L, FETUB, FEV, FEZF1, FEZF2, FFAR3, FFAR4, FGA, FGB, FGF1, FGF10, FGF13, FGF16,
FGF18, FGF19, FGF2, FGF20, FGF21, FGF23, FGF4, FGF7, FGF8, FGF9, FGFBP1, FGFR1, FGFR2, FGFR3, FGFR4, FGG, FGL1, FGR, FHIT, FHL2, FHL5, FHOD1, FIGLA, FIGN, FIGNL1,
FIS1, FITM2, FIZ1, FKBP14, FKBP15, FKBP1A, FKBP1B, FKTN, FLCN, FLI1, FLII, FLNA, FLT1, FLT3, FLT3LG, FLT4, FMR1, FN1, FNDC1, FNIP1, FNIP2, FNTA, FOS, FOSB, FOSL1,
FOSL2, FOXA1, FOXA2, FOXA3, FOXB1, FOXB2, FOXC1, FOXC2, FOXD1, FOXD2, FOXD3, FOXD4, FOXD4L1, FOXD4L3, FOXD4L4, FOXD4L5, FOXD4L6, FOXE1, FOXE3, FOXF1, FOXF2, FOXG1, FOXH1, FOXI1, FOXI2,
FOXI3, FOXJ1, FOXJ2, FOXJ3, FOXK1, FOXK2, FOXL1, FOXL2, FOXM1, FOXN1, FOXN2, FOXN3, FOXN4, FOXO1, FOXO3, FOXO4, FOXP1, FOXP2, FOXP3, FOXP4, FOXQ1, FOXR1, FOXR2, FOXS1, FPR1,
FRS2, FRYL, FSHB, FSHR, FST, FSTL1, FSTL3, FUBP1, FUBP3, FURIN, FUS, FXR1, FXR2, FZD1, FZD10, FZD2, FZD4, FZD5, FZD6, FZD7, FZD8, FZR1, G6PD, GAB1, GABARAPL2,
GABBR1, GABBR2, GABPA, GABPB1, GABPB2, GABRA5, GADD45A, GADD45B, GADD45G, GAL, GALR1, GALR2, GALR3, GAPDH, GAPDHS, GAREM1, GAS6, GAS7, GATA1, GATA2, GATA3, GATA4, GATA5, GATA6, GATAD1,
GATAD2A, GATAD2B, GATC, GBA1, GBX1, GBX2, GCFC2, GCG, GCGR, GCK, GCKR, GCLC, GCM1, GCM2, GCN1, GCNT2, GDF1, GDF10, GDF11, GDF15, GDF2, GDF3, GDF5, GDF6, GDF7,
GDF9, GDNF, GFI1, GFI1B, GFPT1, GFRA2, GH1, GHR, GHRH, GHRHR, GHRL, GHSR, GIGYF2, GIPC1, GIPR, GJA1, GLA, GLI1, GLI2, GLI3, GLI4, GLIPR2, GLIS1, GLIS2, GLIS3,
GLMN, GLMP, GLO1, GLP1R, GLRX2, GMCL1, GMEB1, GMEB2, GMFB, GMFG, GMIP, GMNN, GNA12, GNAI2, GNAI3, GNAL, GNAQ, GNG3, GNG7, GNL3, GNMT, GON4L, GOSR2, GPATCH2, GPBP1,
GPBP1L1, GPC3, GPD1, GPD1L, GPER1, GPI, GPLD1, GPR161, GPR183, GPR21, GPR3, GPR37, GPR37L1, GPR52, GPR55, GPR65, GPR87, GPRC5B, GPS1, GPS2, GPX1, GRB10, GRB2, GRB7, GREM1,
GREM2, GRHL1, GRHL2, GRHL3, GRIK2, GRIN1, GRIP1, GRK1, GRM1, GRM2, GRM3, GRM4, GRM5, GRM7, GRM8, GRXCR1, GSAP, GSC, GSC2, GSK3A, GSK3B, GSN, GSTP1, GSX1, GSX2,
GTF2A1, GTF2A1L, GTF2A2, GTF2B, GTF2E1, GTF2E2, GTF2F1, GTF2F2, GTF2H1, GTF2H3, GTF2H4, GTF2H5, GTF2I, GTF2IRD1, GTF2IRD2, GTF2IRD2B, GTF3A, GTPBP1, GTPBP4, GUCA1A, GUCA1B, GUCA1C, GUCA2A, GUCA2B, GUCY1A1,
GUCY1A2, GUF1, GZF1, GZMA, H1-5, H1-8, H2AX, H2AZ1, HABP4, HACD3, HACE1, HAND1, HAND2, HAP1, HAPLN1, HAS3, HAT1, HAX1, HBB, HBE1, HBEGF, HBP1, HBZ, HCAR1, HCFC1,
HCFC2, HCK, HCRT, HDAC1, HDAC10, HDAC11, HDAC2, HDAC3, HDAC4, HDAC5, HDAC6, HDAC7, HDAC8, HDAC9, HDGF, HDGFL1, HEATR1, HELLS, HELT, HELZ2, HERC1, HERC5, HERPUD1, HES1, HES2,
HES3, HES4, HES5, HES6, HES7, HESX1, HEXB, HEXIM1, HEXIM2, HEY1, HEY2, HEYL, HFE, HGF, HGS, HHATL, HHEX, HIC1, HIC2, HIF1A, HIF1AN, HIF3A, HINFP, HINT1, HIP1,
HIPK1, HIPK2, HIPK3, HIRA, HIVEP1, HIVEP2, HIVEP3, HJV, HLF, HLTF, HLX, HMBOX1, HMG20A, HMG20B, HMGA1, HMGA2, HMGB1, HMGB2, HMGB3, HMGB4, HMGCR, HMGN1, HMGN5, HMGXB4, HMOX1,
HMSD, HMX1, HMX2, HMX3, HNF1A, HNF1B, HNF4A, HNF4G, HNRNPA2B1, HNRNPAB, HNRNPD, HNRNPDL, HNRNPF, HNRNPH1, HNRNPK, HNRNPLL, HNRNPUL1, HOMEZ, HOPX, HOXA1, HOXA10, HOXA11, HOXA13, HOXA2, HOXA3,
HOXA4, HOXA5, HOXA6, HOXA7, HOXA9, HOXB1, HOXB13, HOXB2, HOXB3, HOXB4, HOXB5, HOXB6, HOXB7, HOXB8, HOXB9, HOXC10, HOXC11, HOXC12, HOXC13, HOXC4, HOXC5, HOXC6, HOXC8, HOXC9, HOXD1,
HOXD10, HOXD11, HOXD12, HOXD13, HOXD3, HOXD4, HOXD8, HOXD9, HP, HP1BP3, HPN, HPR, HPRT1, HPX, HR, HRAS, HRC, HRG, HRH1, HRH2, HRH3, HRH4, HSBP1, HSF1, HSF2,
HSF2BP, HSF4, HSF5, HSP90AA1, HSP90AB1, HSP90B1, HSPA2, HSPA5, HSPA8, HSPB1, HSPBP1, HSPD1, HSPE1, HTATIP2, HTATSF1, HTR1A, HTR1B, HTR1E, HTR2A, HTR2B, HTR2C, HTR4, HTRA2, HTT, HUS1,
HYAL2, HYOU1, IARS1, IARS2, IBTK, ICAM1, ICE1, ICE2, ICMT, ID1, ID2, ID3, ID4, IDE, IER3, IFI16, IFI27, IFI6, IFITM3, IFNA10, IFNA14, IFNA16, IFNA17, IFNA2, IFNA21,
IFNA4, IFNA5, IFNA6, IFNA7, IFNA8, IFNAR2, IFNB1, IFNE, IFNG, IFNK, IFNL1, IFNW1, IFT20, IFT54, IFT57, IFT74, IFT88, IGBP1, IGF1, IGF1R, IGF2, IGF2BP1, IGF2BP2, IGF2BP3, IGFBP1,
IGFBP3, IGFBP4, IGFBP5, IGHMBP2, IGSF1, IHH, IKBKB, IKBKG, IKZF1, IKZF2, IKZF3, IKZF4, IKZF5, IL10, IL11, IL12A, IL12B, IL13, IL15, IL16, IL17A, IL17F, IL18, IL1A, IL1B,
IL1RN, IL2, IL20, IL21, IL22RA2, IL23A, IL23R, IL24, IL25, IL26, IL27, IL27RA, IL3, IL31RA, IL33, IL34, IL4, IL5, IL6, IL6R, IL6ST, IL7R, IL9, ILF2, ILF3,
ILK, ILKAP, IMP3, IMPACT, INCA1, ING1, ING2, ING3, ING4, ING5, INHA, INHBA, INHBB, INHBC, INHBE, INO80, INO80B, INO80C, INO80D, INO80E, INPP5J, INPP5K, INS, INSIG1, INSIG2,
INSL3, INSM1, INSM2, INSR, INTS1, IPPK, IQGAP1, IQGAP3, IRAK1, IRAK1BP1, IRAK2, IRAK3, IREB2, IRF1, IRF2, IRF2BP1, IRF2BP2, IRF2BPL, IRF3, IRF4, IRF5, IRF6, IRF7, IRF8, IRF9,
IRS1, IRS2, IRX1, IRX2, IRX3, IRX4, IRX5, IRX6, ISG15, ISL1, ISL2, IST1, ISX, ITCH, ITGA1, ITGA2, ITGA5, ITGA6, ITGA8, ITGAV, ITGB1, ITGB1BP1, ITGB2, ITGB3, ITGB3BP,
ITIH1, ITIH2, ITIH3, ITIH4, ITIH5, ITIH6, ITLN1, ITM2B, ITPKC, ITSN1, IWS1, JADE1, JAG1, JAK2, JAK3, JARID2, JAZF1, JDP2, JMJD1C, JMJD6, JMY, JTB, JUN, JUNB, JUND,
JUP, KANK1, KANK2, KAT2A, KAT2B, KAT5, KAT6A, KAT6B, KAT7, KAT8, KCNE2, KCNIP3, KCNK3, KCTD1, KCTD13, KCTD20, KDELR3, KDM1A, KDM1B, KDM2A, KDM2B, KDM3A, KDM3B, KDM4A, KDM4B,
KDM4C, KDM4D, KDM4E, KDM5A, KDM5B, KDM5C, KDM6B, KDM7A, KDM8, KDR, KEAP1, KHDRBS1, KHDRBS2, KHDRBS3, KHK, KHSRP, KIAA1549L, KIDINS220, KIF14, KIF16B, KIF25, KIRREL1, KIRREL2, KISS1R, KIT,
KITLG, KL, KLB, KLF1, KLF10, KLF11, KLF12, KLF13, KLF15, KLF16, KLF17, KLF2, KLF3, KLF4, KLF5, KLF6, KLF7, KLF8, KLF9, KLHDC3, KLHL22, KLHL25, KLHL31, KMT2A, KMT2B,
KMT2C, KMT2D, KMT2E, KMT5A, KMT5B, KMT5C, KNDC1, KNG1, KNL1, KPNA1, KPNA2, KPNA6, KRABD1, KRABD2, KRABD4, KRABD5, KRAS, KRCC1, KRT15, KRT17, KRT6A, KRT73, KSR1, L3MBTL1, L3MBTL2,
L3MBTL3, L3MBTL4, LACRT, LAG3, LAMTOR1, LAMTOR2, LAMTOR5, LANCL2, LARP1, LARP1B, LARP4B, LARP6, LARS1, LARS2, LAT, LATS1, LATS2, LAX1, LBH, LBP, LBX1, LBX2, LCK, LCMT1, LCN1,
LCOR, LCORL, LCP2, LDB1, LDB2, LDLR, LDLRAD4, LEF1, LEFTY1, LEFTY2, LEMD2, LENG9, LEO1, LEP, LEPR, LEUTX, LGR4, LHCGR, LHX1, LHX2, LHX3, LHX4, LHX5, LHX6, LHX8,
LHX9, LIF, LIG3, LILRB1, LIMD1, LIMK1, LIMS1, LIN28A, LIN28B, LIN54, LIPG, LITAF, LMCD1, LMF1, LMNA, LMNTD2, LMO1, LMO2, LMO3, LMO4, LMTK3, LMX1A, LMX1B, LONP1, LONP2,
LOXL2, LOXL3, LPAR1, LPAR2, LPAR3, LPCAT1, LPIN1, LPIN2, LPIN3, LPXN, LRIF1, LRP4, LRP5, LRP6, LRP8, LRPPRC, LRRFIP1, LRRK1, LRRK2, LRRN3, LRRTM1, LRRTM2, LRRTM3, LSM14A, LSM14B,
LSM4, LTB, LTB4R2, LTBR, LTF, LUM, LXN, LYL1, LYN, LZTR1, LZTS1, MACC1, MACROH2A1, MACROH2A2, MAD1L1, MAD2L1, MAD2L2, MADD, MAEL, MAF, MAF1, MAFA, MAFB, MAFF, MAFG,
MAFK, MAGEA1, MAGEC2, MAGED1, MAGI2, MAGI3, MAGOH, MAK, MALSU1, MALT1, MAML1, MAML2, MAML3, MAMLD1, MAMSTR, MAOB, MAP1A, MAP1LC3B, MAP2K1, MAP2K2, MAP2K3, MAP2K4, MAP2K5, MAP2K6, MAP2K7,
MAP3K1, MAP3K10, MAP3K11, MAP3K12, MAP3K13, MAP3K14, MAP3K15, MAP3K19, MAP3K2, MAP3K20, MAP3K21, MAP3K3, MAP3K4, MAP3K5, MAP3K6, MAP3K7, MAP3K8, MAP3K9, MAP4K1, MAP4K2, MAP4K4, MAP4K5, MAPK1, MAPK10, MAPK11,
MAPK12, MAPK13, MAPK14, MAPK15, MAPK3, MAPK7, MAPK8, MAPK8IP1, MAPK8IP2, MAPK8IP3, MAPK9, MAPKAPK2, MAPKAPK3, MAPKAPK5, MAPRE3, MAPT, MARF1, MARK2, MARVELD3, MAS1, MAST2, MASTL, MAVS, MAX, MAZ,
MBD1, MBD2, MBD3, MBD3L1, MBD3L3, MBD3L4, MBD5, MBIP, MBNL1, MBNL2, MBNL3, MBTD1, MBTPS1, MBTPS2, MC1R, MC2R, MC3R, MC4R, MC5R, MCF2L, MCIDAS, MCM7, MCRS1, MCTS1, MDFI,
MDFIC, MDH1, MDK, MDM2, MDM4, ME1, ME2, MEAF6, MECOM, MECP2, MED1, MED10, MED11, MED12, MED12L, MED13, MED13L, MED14, MED15, MED16, MED17, MED18, MED19, MED20, MED21,
MED22, MED23, MED24, MED25, MED26, MED27, MED28, MED29, MED30, MED31, MED4, MED6, MED7, MED8, MED9, MEF2A, MEF2C, MEF2D, MEFV, MEGF8, MEIS1, MEIS2, MEIS3, MEN1, MEOX1,
MEOX2, MEPCE, MESP1, MESP2, MET, METAP1, MEX3C, MGA, MGMT, MICAL1, MICAL2, MID1, MID1IP1, MID2, MIDEAS, MIDN, MIER1, MIER2, MIER3, MIF, MIF4GD, MINK1, MIS18A, MISO1, MITF,
MIXL1, MKNK1, MKNK2, MKX, MLH1, MLIP, MLLT1, MLLT10, MLLT11, MLLT3, MLLT6, MLST8, MLX, MLXIP, MLXIPL, MLYCD, MMD, MMD2, MMP14, MMP3, MMP9, MMS19, MNAT1, MNDA, MNT,
MNX1, MOB1B, MOB2, MORF4L1, MORF4L2, MOS, MOSPD1, MOV10, MPHOSPH10, MPHOSPH8, MPV17, MPV17L, MPV17L2, MRAP, MRAP2, MRE11, MRGBP, MRPL12, MRPS10, MRPS2, MRTFA, MRTFB, MSC, MSGN1, MSH2,
MSH3, MSH6, MSL3, MSRB2, MST1R, MSTN, MSX1, MSX2, MT3, MTA1, MTA2, MTA3, MTCH1, MTCL1, MTCL2, MTCL3, MTDH, MTERF1, MTERF2, MTERF3, MTERF4, MTF1, MTF2, MTG1, MTG2,
MTHFR, MTIF2, MTMR2, MTNR1A, MTOR, MTPN, MTRF1, MUC1, MUC20, MUL1, MUSK, MVP, MXD1, MXD3, MXD4, MXI1, MYADM, MYB, MYBBP1A, MYBL1, MYBL2, MYC, MYCBP, MYCBP2, MYCL,
MYCN, MYDGF, MYF5, MYF6, MYH11, MYH6, MYLIP, MYLK, MYNN, MYO1D, MYO6, MYOC, MYOCD, MYOD1, MYOG, MYOM1, MYPOP, MYRF, MYSM1, MYT1, MYT1L, MZF1, N4BP1, N4BP2L2, NAA15,
NAA16, NAB1, NAB2, NACA, NACC1, NACC2, NAIP, NAMPT, NANOG, NANOS1, NANOS2, NANOS3, NAP1L2, NAT14, NBAS, NBN, NBR1, NCBP1, NCBP2, NCK1, NCK2, NCKAP1L, NCOA1, NCOA2, NCOA3,
NCOA4, NCOA5, NCOA6, NCOA7, NCOR1, NCOR2, NDFIP1, NDFIP2, NDN, NDP, NDRG2, NDRG4, NDUFA13, NDUFB9, NDUFS4, NECAB3, NEDD4, NEDD4L, NEDD8, NEFM, NEIL1, NEK1, NEK10, NEK4, NEK5,
NEK6, NELFA, NELFB, NELFCD, NELFE, NELL1, NENF, NEO1, NEURL1, NEUROD1, NEUROD2, NEUROD4, NEUROD6, NEUROG1, NEUROG2, NEUROG3, NF1, NF2, NFAM1, NFAT5, NFATC1, NFATC2, NFATC2IP, NFATC3, NFATC4,
NFE2, NFE2L1, NFE2L2, NFE2L3, NFE4, NFIA, NFIB, NFIC, NFIL3, NFIX, NFKB1, NFKB2, NFKBIA, NFKBIB, NFKBID, NFKBIL1, NFKBIZ, NFRKB, NFX1, NFXL1, NFYA, NFYB, NFYC, NGDN, NGF,
NHERF1, NHERF4, NHLH1, NHLH2, NHLRC1, NIBAN1, NIF3L1, NIFK, NIPBL, NKAP, NKD2, NKRF, NKX1-2, NKX2-1, NKX2-2, NKX2-3, NKX2-4, NKX2-5, NKX2-6, NKX2-8, NKX3-1, NKX3-2, NKX6-1, NKX6-2, NKX6-3,
NLE1, NLK, NLRC3, NLRC4, NLRC5, NLRP1, NLRP12, NLRP2, NLRP3, NLRP6, NMI, NOA1, NOBOX, NOC2L, NOCT, NOD1, NOD2, NODAL, NOG, NOL11, NOL3, NONO, NOS1, NOS1AP, NOS2
